response to zinc ion starvation
Candida parapsilosis CDC317, Gene Ontology annotations

Any process that results in a change in state or activity of a cell or an organism (in terms of movement, secretion, enzyme production, gene expression, etc.) as a result of a starvation stimulus, deprivation of zinc ion.

Identifier: GO:0120127
Parent terms: is a response to metal ion starvation
Aspect: biological process
Evidence codes: IEA electronic annotation

Genes annotated directly (1):
- CPAR2_212100 (Zn(2+) transporter): acts upstream of or within, IEA
